alkylhalidase activity
Mus musculus, Gene Ontology annotations

Catalysis of the reaction: bromochloromethane + H2O = bromide + chloride + formaldehyde + 2 H+.

Identifier: GO:0047651
Parent terms: is a hydrolase activity, acting on halide bonds, in C-halide compounds
Aspect: molecular function
Evidence codes: IEA electronic annotation; ISO sequence orthology

Genes annotated directly (1):
- Gstt1 (glutathione S-transferase, theta 1): enables, ISO; IEA
